Organism: Homo sapiens
Source: Harmonizome dataset COMPARTMENTS Curated Protein Localization Evidence Scores
Set type: cellular component
Association: protein-cellular component associations by integrating evidence from manual literature curation
Measurement: association by literature curation

Genes (1638):
NSRP1 SPPL3 OPA1 FBL ITGA8 CHST2 CHST5 CHST4 CHST6 IGF2R SLC36A1 ART1 CPEB4 CPEB3 CPEB2 ABAT OPA3 AAAS SIDT2 ABCE1 PRKAR2A PRKAR2B PHACTR3 VMP1 NR1D2
TIMM44 RAD9A ERGIC2 B3GAT3 B3GAT2 B3GAT1 CALM2 CALM3 SPG21 CALM1 DLGAP2 DLGAP5 C19orf12 OIP5 PTPN13 PTPN11 PTPN14 HLA-DQB1 HLA-DQB3 CHMP7 HOXA13 HOXA11 HOXA10 TDG JPT1
ENTPD6 LRRC26 MPDU1 GCNT1 GCNT2 LPCAT4 LPCAT2 LPCAT1 PDK3 PDK2 EBP PDK4 LNPEP SEC61A1 PECR DDIT3 ATP5F1C NPC1 RAB3GAP1 DAG1 ETHE1 KDM1A BTG1 SRD5A3 GGA1
GGA3 GGA2 FHOD1 FHOD3 PSMB6 PSMB5 PSMB4 PSMB3 PSMB2 PSMB1 NPM2 NACC2 NACC1 BEX1 TMEM165 FOXN1 FOXN2 TAP1 TAP2 MACROD2 MACROD1 SELENOF KRR1 PIMREG SYCE1
DUX4L6 SLC18A2 SLC18A1 DUX4L9 PHAX SUGCT RAB33B SLC17A5 SLC17A3 ITCH ZNF300 STS HOXB13 RPL12 SYT1 SYT4 FUBP3 FUBP1 SAP30 SYP SMPD1 SMPD3 BRIP1 ENO1 ANKFY1
OBSCN MCL1 SORBS1 SORBS2 FBXO11 BCLAF1 PLA2G3 CCDC78 H2BC26 MAP10 VGF MAP1S CCP110 RPL18A EPB41L1 ACSS1 AGXT PCNA ZBTB7B PCNT ILF3 ILF2 BOK PPT1 LMX1B
TGS1 ANKS1B ADAM10 HAGH G3BP1 NDEL1 PCSK9 PCSK2 PCSK1 PCSK6 PCSK7 SAMSN1 PAXIP1 DCAF1 CDC34 UNKL CCNA2 DIAPH2 DYNC1I1 VPS28 DYNC1I2 SKA1 SKA3 SKA2 PPP1R13B
PPP1R13L ATP7A ATP7B MPHOSPH9 MPHOSPH8 MPHOSPH6 MGA GAS2L3 JPT2 ZW10 NUP107 TNNT1 CDC42EP4 TESC CLINT1 AHRR NUCKS1 XRCC3 XRCC2 XRCC5 XRCC4 XRCC6 ELAC2 MACROH2A2 ADCY10
KCNA5 OPTN MCCC1 ACACB BACC1 LHPP HES1 BCL9 BCL6 BCL3 BCL2 CLMP MTM1 SERPINB9 ELP5 ELP4 ELP3 ELP2 SPRYD4 KLHDC3 ASXL1 ASXL2 SPATA18 CPLX2 HFE
GPR143 CITED1 HIRA RIN3 WWOX RIPK2 SRCIN1 MMS19 POU4F1 POU4F3 LINC01547 FBF1 ACTN2 BEX3 ACTN4 EZR AMER1 ABLIM1 ABLIM3 ABLIM2 RAB6A RAB6B RAB6C DAOA TFAP4
SPDL1 SPART SPTA1 HGSNAT SERF2 NAT8 COX5A COX5B SLC35F6 SUPV3L1 EAF1 EAF2 FOXF2 SYNCRIP TYR ALG2 ALG3 RTN1 RDM1 FECH ADAP1 KLHL12 KLHL14 SLN PHYH
NOTCH4 MEAF6 NOTCH2 NOTCH3 ZNF655 RAPGEF5 RAPGEF1 RAPGEF2 POC1A POC1B SNRPD3 SNRPD2 SNRPD1 IFT43 GLDC PC GPHRB GPHRA EHMT1 MARK4 MARK2 WDR12 WDR11 WDR19 PLOD3
NKX6-2 H6PD SLC25A31 SLC25A32 TUBA1C TUBA1B TUBA1A POMT1 AIF1 AGPS STOM LGALS12 SSRP1 GPC1 MPHOSPH10 NSD2 NXF2B ALDH3A2 EDC4 ANAPC1 ANAPC2 ANAPC5 ANAPC4 ANAPC7 PSMD10
EXOSC10 MYLK2 MOB4 EEF1A1 GCHFR MNDA CEP43 CALY CALR CHPF AGMO RFFL ZFHX3 RFC2 RAB27A RAB27B CYP2D6 TRIM8 PFN2 TRIM5 TRIM7 NUP62 SIPA1 SSX2IP PPAN
DCXR NFYC NFYB NFYA SKIL DPH3 SPAST THRB THRA TAF4B TLE5 AEN CEP128 CEP120 YBEY PDHA2 PDHA1 ERCC6 MRPS17 CKMT2 FMR1 CALCOCO1 CALCOCO2 RGS2 CDK2AP1
MLYCD MRPS9 MRPS6 MRPS5 IFI35 IFI30 FAT1 LSM6 H1-6 H1-3 H1-4 H1-1 H1-5 H1-2 CKMT1A CKMT1B BCL2L14 BCL2L11 BCL2L13 BCL2L12 GTF2H3 GTF2H2 GTF2H1 GTF2H4 ALDH1B1
SMARCC2 SMARCC1 BLOC1S6 BLOC1S1 NADK2 OCA2 YBX1 YBX3 STIP1 SDCCAG8 NCOA2 NCOA3 NCOA6 NCOA5 RIF1 STARD3NL SREK1 ERO1A CDIP1 AP1S1 ERF NSMCE3 NLGN4X IDI1 IDI2
PGR TRAIP UBA52 DND1 FANCG FANCE FANCC FANCB FANCA FANCM FANCL CA5B CA5A HNRNPA3 HNRNPA1 HOXA7 HOXA6 HOXA5 HOXA4 HOXA3 HOXA2 HOXA1 HOXA9 B9D2 HSPD1
FUT2 ATP10A ATP10B ATP10D KRIT1 TRABD2A TYMS WWP2 CTSH CTSK CTSL CTSO CTSA CTSB CTSC CTSD CTSE CTSF CTSG CTSZ CTSS AMMECR1 EMD AFF4 AFF3
AFF2 UBA2 UBA1 PWP1 PHF20 RPAIN PNO1 GNS RPAP2 JARID2 INSM1 TMEM33 POGZ PEX11G LYN IP6K2 NR5A1 NACA GATAD1 PDGFC TP63 MARS2 CRHBP FERMT2 CRNKL1
USP6NL USP10 USP11 USP16 USP14 USP15 USP18 USP19 UBAC2 SUPT5H CHCHD3 RPL7A CHCHD6 CHCHD4 ZNF513 TMTC2 TSPYL2 VWF B4GALNT1 NDE1 NUDC DYNLT3 STRAP KIFC3 DMRT1
AGAP2 BASP1 FCRLB CHST12 ROCK2 PLD6 PLD1 RRP1 SCO1 RRP8 ACSBG2 SCNN1A TSLIG3B ZNF750 SMIM14 HACE1 DBR1 PPIE PPID PPIB PPIA FGF1 CAMSAP1 DCPS PTHLH
DCP2 ATF6B TDP2 PIR AMT RBM27 RBM25 RBM22 EPHA5 EPHA3 ARL1 ARL3 ARL2 ARL6 ZC3H12D TF MLXIPL CYP3A5 SRSF11 SRSF10 ZFYVE21 TPCN1 ARL13B TICRR RIPPLY3
SLC4A1 DCTN2 DCTN3 DCTN1 DCTN6 DCTN4 DCTN5 RPS4Y1 KNTC1 MOB1B TRAK1 ITGB1 ITGB3 AICDA RAN ALDH5A1 TEFM MAOB MAOA NEIL1 NEIL3 HNRNPR AHI1 C1QBP HNRNPL
RCE1 UVSSA ABCB7 ABCB6 ABCB9 GOLGB1 PMAIP1 SNRNP200 GADD45A GADD45B GADD45G MAML2 MAML3 MAML1 HERC1 HERC3 HERC2 MKNK2 MKNK1 LRP2 LRP6 HLA-DOA HLA-DOB STIM1 STIM2
ANTXR2 TBCCD1 MAP6 MAP7 MAP4 TEAD3 TEAD2 TEAD1 CAMLG TEAD4 PTPN22 PTPN23 PLEKHF2 CHIT1 DAAM1 YY1AP1 MAPT HLA-DQA1 HK2 HK1 MSRA SUPT4H1 TBX1 EED MAPKAPK5
MAPKAPK2 PDHX PDHB SAMD8 FAM111A SGF29 DROSHA TTC21B XBP1 AP5Z1 ARFRP1 KDM2B PSMG1 FOXM1 GDAP2 GDAP1 FAHD1 CDCA2 CDCA7 CDCA8 RSF1 RELA HDGF KLK5 KLK6
KLK7 COPS8 COPS2 COPS3 COPS6 COPS4 COPS5 FDFT1 CYP27A1 DDRGK1 NOAZFP TEX10 CYP24A1 ZNF33A PATL1 MAD2L2 MAD2L1 GALNS DYNLL1 DYNLL2 PRDM5 GPS1 GPS2 TTC17 TTC19
EGR2 EGR1 ZEB1 OBSL1 KIF16B CATIP WAPL CEMIP LACRT AADAC COL6A1 WBP4 KLK11 MORF4 PCM1 MAD2L1P1 LRRK2 TGFB1I1 MRPL11 MRPL12 MRPL13 MRPL18 MRPL19 KDSR RNF126
RTRAF NBN NFKB1 NFKB2 RAB40AL SIAH1 SIAH2 PHLPP1 P2RX4 RMDN3 CALB1 DENND1A DIS3 BAP1 TUT4 MTUS1 CEP112 ADARB2 BPNT2 ADARB1 CHKB DST DSP HOPX CAPZA1
CCDC77 RGCC NFATC2 RPL37A AP2B1 GFER ALKBH8 VPS53 ALKBH7 ALKBH3 ALKBH1 THAP1 SNW1 NRIP1 VTI1A VTI1B RBAK TEKT1 TEKT2 FOS KIAA0753 SAFB2 SEC14L2 UPF1 UPF2
KRT6C IL15 PINX1 VPS26C AEBP2 ZDHHC21 ISL1 DNTT ZNF148 MAGOH SOD2 SOD1 TYSND1 INO80 NUP153 NUP155 MAPK3 MAPK1 BCOR CREB3L2 SERPINA2 SERPINA3 SERPINA5 FOXRED2 CTC1
ANP32E ANP32B ANP32A ALMS1 CTCF RASGRP1 HSCB HCK ZNF425 ZNF423 NEDD9 NEDD1 P2RY11 SFR1 RUBCN DDHD2 RBMY1J DAB2 RAB5A RAB5C RAB5B RAB29 CSRNP2 COX6C BUB1
BUB3 NUPR1 NASP OGT TMEM138 FOXE1 FOXE3 SLC35H1 SLC35C1 CRHR1 CDYL TCP10L TECPR1 CDY1 COQ4 FCHO2 SKI GEM DENND2A PHF8 PHF6 PHF2 PHF1 RPS26 RPS27
RPS24 RPS25 RPS23 RPS20 RPS21 RPS28 RPS29 ATRX CHMP1A TMBIM4 TMBIM1 NOSIP ENTPD4 ENTPD2 SNAPC3 SNAPC2 SNAPC1 SNAPC5 SNAPC4 ODF2 STAMBP CNTLN TMSB4X VHL UBE2G2
CIAO2B CEBPZ SGPL1 APBB1 APBB3 WDR5 WDR4 DIAPH1 COX6A1 COX6A2 POU2AF1 XRRA1 SNX33 CHRAC1 TRIM55 TRIM54 RNASET2 CCNDBP1 NUS1 ATP6V1E1 HSD17B8 PRMT2 HSD17B4 ZNF219 PARD3
PSKH1 CEP192 HTATIP2 SLC29A3 SARM1 RFC5 RFC4 RFC1 CBX8 CBX7 CBX6 CBX5 CBX4 CBX3 CBX2 CBX1 ACADSB SHOC2 ERCC8 ERCC1 ERCC2 ERCC3 ERCC4 ERCC5 MRPS16
MRPS15 MRPS14 MRPS12 MRPS10 PRIMPOL SNURF SSR1 SSR2 SSR3 SSR4 CASP8AP2 USB1 POU6F1 B9D1 HM13 OXA1L SLC12A4 DPM3 DPM2 DPM1 NIPBL CKAP2 CKAP4 CKAP5 BCL2L1
FAM193B MEFV SLAIN2 CPA3 OS9 ARG2 ABL1 ABL2 TMED7 TMED5 TMED3 TMED2 TMED1 HNRNPU TMED9 HNRNPK HNRNPM HNRNPC HNRNPD HNRNPF TADA1 TADA3 SRP54 KDM8 SRA1
SPATA2 H4C3 H4C2 H4C1 H4C6 H4C5 H4C4 H4C12 H4C11 H4C9 H4C8 H4C13 PTRH2 HIPK2 GTF3C1 MFSD12 GTF3C5 GTF3C4 GAR1 ATAD1 TCIRG1 MTIF2 FAM20B EEA1 FXN
AHCTF1 ARL2BP RINT1 SH3BGRL PINK1 CAMTA2 RPS6KB1 RPS6KB2 ISY1 XAB2 ST6GAL1 ERO1B DCAF7 DCAF6 DCAF8 POLR3F POLR3G POLR3D POLR3E POLR3B POLR3C POLR3A POLR3H HOXD8 HOXD9
HOXD4 HOXD1 HOXD3 MTPAP FBP2 FOXJ2 LARGE1 CDK11A SCRN1 TNP2 TNP1 HMGCS2 CALHM1 HPN DELE1 DVL2 URI1 EEF1G RPL8 RPL9 RPL6 RPL4 RPL5 RPL3 FEN1
SCX ITM2C RPL7 BRWD1 PRM1 PRM2 HOOK2 HOOK3 MIEF1 MIEF2 WDR41 WDR44 WDR48 JAK2 NMRAL1 PRKDC ACO1 TMEM67 MCAT EMX1 PRKD1 PRKD2 PHETA2 PHETA1 ITM2B
KLF6 KLF4 KLF1 KLF9 TWNK REST POU1F1 PHF21A VPS25 ZNF540 RARA RARB JAKMIP1 PTGES3 SYF2 CCAR2 MRPS18A MRPS18B MRPS18C MTREX VPS52 DNAJC13 DNAJC10 DNAJC19 EDF1
SCML2 NRM NRL NUP214 TPGS1 KIAA0319L EVX1 EVX2 ECH1 RAB22A SALL4 SALL1 CYP1A1 CYP1A2 FIS1 ZMIZ2 CYP2A6 PCP4 DHX16 DHX15 LEPROT DGCR8 RHOT1 RHOT2 DCLK2
NOX5 GCH1 TBC1D14 HSPA1B HSPA1A ELP1 ZBED4 CACTIN DKC1 PTGIS CLTCL1 HSPA13 MXI1 PDE2A SCFD1 GCOM1 MEN1 OTUD7B AHR STK38L TADA2A KIF7 AP3M1 CNOT12 LAPTM4A
DHFR2 ESYT1 ESYT2 ESYT3 CXCR2 CXCR4 MPLKIP GPBP1 CEP250 UHRF1 MTHFD2 DSCC1 RB1 KNL1 PXMP4 CYP2C18 NUDT16 FAM50A AQP9 MPV17L ACTC1 DSN1 RACK1 SPANXC FHL2
FHL1 PAWR RAD51D RAD51C RAD51B GATAD2A ARL4A DNA2 SPOP TP53BP1 TP53BP2 GLRX2 S100A11 S100A13 S100A12 S100A16 GRK5 KLHL4 KLHL5 KLHL2 KLHL1 SERPINB10 BSCL2 SYNE1 SYNE2
SYNE3 CAMKMT OTC AVL9 UBQLN2 UBQLN4 DAPK3 DAPK2 DAPK1 ULK1 ZFPL1 WHR1 STK11 GRB14 BMAL1 ARNT2 ZNRF2 MYBBP1A FLNA TESPA1 SAP30BP NACA3P RPGRIP1L COPS7B COPS7A
NAF1 KDM7A CERKL CEP350 TUBB HDAC1 HDAC3 HDAC2 HDAC5 HDAC4 HDAC7 HDAC6 HDAC9 HDAC8 CDT1 POLD4 CSTA CMC2 CEBPB CEBPG CEBPE MAP3K11 CTNNA1 ATP2C1 TFB2M
MAN1A1 MAN1A2 HDAC11 HDAC10 IKBKG SYNM ZBP1 MGME1 ACSF3 RARG RBFOX1 RSL1D1 POLE3 SYN3 RAP1GAP MALT1 DNAH17 PTTG1IP UBE2L3 STT3B STT3A TUBA8 RGS17 RGS14 ODF2L
ESRP1 HIF3A MZT2A MZT2B ZNF703 ZC3H14 DHX8 DHX9 NUP98 XPC NUP93 GTSE1 NSL1 MYO3B DENND4B SWAP70 PHLDA1 TRERF1 LRPAP1 SMAD5 SMAD6 SMAD7 SMAD1 SMAD2 SMAD3
PLRG1 FYCO1 TCEA2 TCEA1 LEO1 MGRN1 RBMXL1 PNN MR1 SHOX2 CHFR RFX5 APP RFX1 APC IGFBP3 CYP2R1 CYP8B1 MECOM CLIC4 CLIC5 CLIC2 CLIC3 CLIC1 PUM3
CTCFL CDC5L SBDS AP2A1 NSUN2 NSUN4 PAGR1 BRD8 BRD4 BRD7 BRD1 DMD SEH1L VIL1 MPIG6B ATAT1 AKIRIN2 AKIRIN1 ASAP2 OCRL WASHC4 CALCRL ANKLE2 SRRM1 SRRM2
ARHGAP21 ARHGAP24 RSAD2 DYNC1LI1 DYNC1LI2 ABCG1 ABCG2 PLSCR1 SLA2 PKD2 ZNF138 PRKACA PRKACB ZBTB35 ZNF134 ZNF135 PPAN-P2RY11 NUP160 GNA13 GNA11 OGDH GTF2F1 PEG10 NAIF1 H3-5
H3-3B H3-3A MAU2 CUX1 CUX2 CSNK1A1 RAP1A LDLR ACRV1 MYF5 MYF6 GFI1B MYOD1 BIN1 SULF2 SULF1 RND3 LRRC45 LRRC49 CNTROB MAGEA2B ICMT ATP6V0A4 ATP6V0A1 ATP6V0A2
ATP5F1A CITED2 NPAT LLGL1 ACOX2 ACOX3 ACOX1 ENDOG LMNA BDH1 SPG11 FLVCR1 FOXH1 STAT6 COIL KRT3 KRT7 KRT5 KRT4 MOGS RUNX1T1 SPTBN5 SPTBN4 SPTBN2 TFAP2A
TFAP2C TFAP2B MRPL39 SAMHD1 CRABP2 RPA4 RPA1 RPA3 RPA2 RREB1 TP53AIP1 PHC1 PHC3 PHC2 PRF1 H2AX MACROH2A1 H2AZ1 PEDS1-UBE2V1 NMD3 BAIAP2 FOXP1 MSL2 POLDIP3 ALDH18A1
NUP85 YTHDF2 GLB1 PYCARD DUSP21 DUSP23 DUSP26 YAF2 ZGPAT SAP130 CABP7 CABP2 CABP1 ALAS1 ALAS2 CDCA7L MORC3 RAI1 TTBK2 ACBD5 HYLS1 DFFA DFFB REV3L RNF19A
MRPL43 MRPL42 KLHL27 MRPL47 MRPL46 MRPL44 MRPL49 MRPL48 NGB UNC93B1 NEK6 NEK7 NEK2 NEK3 CCSAP G0S2 CCDC6 CCDC8 NDFIP2 PYHIN1 ECE2 ECE1 AURKA AURKB AURKC
ACADVL CAV2 CAV3 CAV1 SARNP SKAP1 LMNB2 LMNB1 MRPS28 MRPS26 MRPS27 MRPS24 MRPS25 MRPS22 MRPS23 MRPS21 JMJD6 JMJD7 ZHX2 ZHX3 ZHX1 APPL1 APPL2 MEMO1 SIGMAR1
ZNHIT1 STK11IP NFS1 DES DEK GBA2 TBPL2 TBPL1 ATP5PF ATP5ME ATP5PD ATP5PO ME3 ME2 ATP5F1B ATP5F1E ATP5F1D CLPX CLPP CLP1 CPE CYP46A1 LMTK2 KRT16 KRT14
KRT13 KRT10 KRT19 KRT18 MIA3 ACAA2 ACAA1 ARIH2 SUFU PLA2G4B PLA2G4A CMTM8 NDUFA11 NDUFA12 NDUFA13 DIABLO UGT3A1 SMARCE1 CLK1 CLK2 CLK3 ONECUT2 ONECUT1 MTOR HIP1
CTNS CIDEC HSF1 HSF4 PRP4K RORC RORA ZNF473 UNC119B B4GALT1 B4GALT3 B4GALT2 B4GALT5 B4GALT4 B4GALT7 TRRAP SULT2B1 PTPN3 ZMYND11 HSPB7 HSPB2 HSPB3 HSPB1 HSPB8 HSPB9
PBXIP1 LIG4 LIG1 LIG3 CSPG5 ZKSCAN1 ZKSCAN3 ZKSCAN5 PEDS1 TAF7 TAF6 TAF5 TAF4 TAF3 TAF2 TAF1 HMOX1 TAF9 HMOX2 FOSB PSMA3 PDCD4 TCF21 PRUNE1 ARFGEF1
ARFGEF2 KARS1 RAB39B FIGLA SEC22B ELANE PDCD10 PDCD11 ATP5IF1 PRNP TMEM59 ZNF675 MGST2

Set: intracellular organelle
Organized structure of distinctive morphology and function, occurring within the cell. Includes the nucleus, mitochondria, plastids, vacuoles, vesicles, ribosomes and the cytoskeleton. Excludes the plasma membrane. (Gene Ontology, GO_0043229)
